Gene set: posterior lateral line neuromast development (GO:0048919)
Species: Danio rerio
Database: FishEnrichr library GO Biological Process GeneRIF
Set type: genes linked to the term through PubMed papers that mention both

Genes (9):
canx, cxcl12a, dusp6, hdac1, lef1, prnpa, smad5, snai1b, tgfb1a
